Gene list: GOBP_ALDEHYDE_CATABOLIC_PROCESS
Species: Mus musculus
Database: MSigDB 2026.2.Mm, GO biological process
Description: aldehyde catabolic process
Exact source: GO:0046185

Members (21):
Agxt Aldh1a2 Hoga1 Aldh1a3 Park7 Glo1 Gatd1 Pdxp Aldh2 Agxt2 Adh4 Haghl Hagh Aldh1a1 Esd Aldh1a7 Aldh1b1 Akr1a1 Adh5 Aldh3b1 Pnkd
